polyadenylation-dependent ncRNA catabolic process
Arabidopsis thaliana, Gene Ontology annotations

The chemical reactions and pathways resulting in the breakdown of a noncoding RNA (ncRNA) molecule, initiated by the enzymatic addition of a sequence of adenylyl residues (polyadenylation) at the 3' end the target ncRNA.

Identifier: GO:0043634
Parent terms: is a polyadenylation-dependent RNA catabolic process
Aspect: biological process
Evidence codes: IBA biological aspect of ancestor; IEA electronic annotation

Genes annotated directly (2):
- AT5G53770 (Nucleotidyltransferase family protein): involved in, IEA
- MEE44 (Nucleotidyltransferase family protein): involved in, IBA
